PTPRC -> BCL6 Signaling
Homo sapiens, Enrichr library Elsevier Pathway Collection

Set type: genes taking part in a curated pathway
Resource: http://www.transgene.ru/disease-pathways/

Genes (17):
- BCL6 (BCL6 transcription repressor)
- FYN (FYN proto-oncogene, Src family tyrosine kinase)
- GRB2 (growth factor receptor bound protein 2)
- ITK (IL2 inducible T cell kinase)
- ITPR1 (inositol 1,4,5-trisphosphate receptor type 1)
- LCK (LCK proto-oncogene, Src family tyrosine kinase)
- MAP2K1 (mitogen-activated protein kinase kinase 1)
- MAP2K2 (mitogen-activated protein kinase kinase 2)
- MAPK1 (mitogen-activated protein kinase 1)
- MAPK3 (mitogen-activated protein kinase 3)
- PLCG1 (phospholipase C gamma 1)
- PTPRC (protein tyrosine phosphatase receptor type C)
- RAF1 (Raf-1 proto-oncogene, serine/threonine kinase)
- RASGRF1 (Ras protein specific guanine nucleotide releasing factor 1)
- RASGRP1 (RAS guanyl releasing protein 1)
- SOS1 (SOS Ras/Rac guanine nucleotide exchange factor 1)
- VAV1 (vav guanine nucleotide exchange factor 1)
